Organism: Rattus norvegicus
Source: Alliance of Genome Resources disease annotations
Evidence codes: IEA electronic annotation

Associated genes (1):
- Fgfr3 (fibroblast growth factor receptor 3): implicated via orthology, IEA based on FGFR3 (Hsa)

Disease: lacrimoauriculodentodigital syndrome 2
A LADD syndrome that has material basis in heterozygous mutation in the tyrosine kinase domain of the FGFR3 gene on chromosome 4p16 and that is mainly affecting lacrimal glands and ducts, salivary glands and ducts, ears, teeth, and distal limb segments.
Identifier: DOID:0081371
Synonyms: Lacrimo-auriculo-dento-digital syndrome 2; LADD2; LADD Syndrome 2
Parent terms: is a autosomal dominant disease; is a LADD syndrome
